Set: MP_ABNORMAL_DELTOID_TUBEROSITY_MORPHOLOGY
Species: Mus musculus
Database: MSigDB 2026.2.Mm, Mammalian Phenotype Ontology
Description: any structural anomaly of a rough elevation at the middle of the lateral side of the shaft of the humerus to which the deltoid muscle attaches
Exact source: MP:0004353

Members (19):
Ostm1, Pax1, Tgfb2, Tgfbr3, Foxc1, Nabp2, Scx, Bmper, Hoxd9, Runx2, Amer1, Stac3, Tbx15, Tent5a, Hoxc8, Cpap, Sox9, Cacna1s, Nsun2
